RHOU GTPase Cycle R-HSA-9013420
Homo sapiens, Enrichr library Reactome 2022

Set type: genes taking part in a curated pathway
Resource: https://reactome.org/download-data

Genes (39):
ARHGAP30, ARHGAP31, ARHGEF6, ARHGEF7, CDC42, CLTC, DEPDC1B, DLG5, DST, EPHA2, GIT1, GIT2, GRB2, HGS, IQGAP1, ITSN2, MYO6, NCK1, NCK2, PAK4, PARD6A, PEAK1, PIK3R1, PIK3R2, PKN1,
PKN2, PTK2B, RHOU, SPTAN1, SPTBN1, SRC, SRGAP2, STAM, STAM2, TXNL1, USP9X, VANGL1, WDR6, WWP2
